Disease: histiocytic sarcoma
Species: Homo sapiens
Database: Rat Genome Database disease ontology annotations
Description: A histiocytic and dendritic cell cancer that is characterized by the presence of neoplastic cells with morphologic and immunophenotypic characteristics similar to those seen in mature histiocytes.
Identifier: DOID:0080915
Synonyms: histiocytic medullary reticulosis; histiocytic sarcomas; malignant histiocytosis; malignant midline reticulosis; malignant reticulosis; Stewart's granuloma
Parent terms: is a malignant histiocytic disease; is a histiocytic and dendritic cell cancer
Evidence codes: IAGP association of genotype and phenotype

Genes annotated directly (3):
- RAG2 (recombination activating 2): IAGP from ClinVar; IAGP from ClinVar PMID:10777560; IAGP from ClinVar PMID:16960852; 3 more
- DCLRE1C (DNA cross-link repair 1C): IAGP from ClinVar; IAGP from ClinVar PMID:11336668; IAGP from ClinVar PMID:12055248; 11 more
- RAG1 (recombination activating 1): IAGP from ClinVar; IAGP from ClinVar PMID:10891452; IAGP from ClinVar PMID:11121059; 11 more
